# external ear disease

Organism: Homo sapiens
Source: Harmonizome dataset DISEASES Text-mining Gene-Disease Association Evidence Scores
Set type: disease
Association: gene-disease associations from automated text-mining of biomedical literature
Measurement: association by text-mining

Genes (30):
- NXPH4 (neurexophilin 4)
- SLC71A1 (solute carrier family 71 member 1)
- SHF (Src homology 2 domain containing F)
- EPRS1 (glutamyl-prolyl-tRNA synthetase 1)
- CALM3 (calmodulin 3)
- CALM2 (calmodulin 2)
- CALM1 (calmodulin 1)
- DOCK8 (dedicator of cytokinesis 8)
- KRT16 (keratin 16)
- PARK7 (Parkinsonism associated deglycase)
- RPS19 (ribosomal protein S19)
- SUMF2 (sulfatase modifying factor 2)
- OR4F29 (olfactory receptor family 4 subfamily F member 29)
- CD99 (CD99 molecule (Xg blood group))
- ABO (ABO, alpha 1-3-N-acetylgalactosaminyltransferase and alpha 1-3-galactosyltransferase)
- PMEL (premelanosome protein)
- LYZ (lysozyme)
- KRT14 (keratin 14)
- FLNA (filamin A)
- KRT8 (keratin 8)
- FUS (FUS DNA/RNA binding protein)
- CAT (catalase)
- CBS (cystathionine beta-synthase)
- INS (insulin)
- ALPG (alkaline phosphatase, germ cell)
- ALPP (alkaline phosphatase, placental)
- ALPL (alkaline phosphatase, biomineralization associated)
- CABIN1 (calcineurin binding protein 1)
- CRP (C-reactive protein)
- F2 (coagulation factor II, thrombin)
